# orofacial cleft 11

Organism: Caenorhabditis elegans
Source: Alliance of Genome Resources disease annotations
Evidence codes: IEA electronic annotation

An orofacial cleft that has material basis in heterozygous mutation in the BMP4 gene on chromosome 14q22.

Associated genes (1):
- dbl-1 (Protein dbl-1): implicated via orthology, IEA based on BMP4 (Hsa)

Identifier: DOID:0080404
Synonyms: nonsyndromic cleft lip with or without cleft palate 11; OFC11
Parent terms: is a orofacial cleft; is a cleft lip
